Organism: Mus musculus
Source: miEAA, NPInter mature

microRNAs (3):
mmu-miR-98-5p, mmu-miR-196b-5p, mmu-miR-196a-5p

microRNA set: NONMMUG041237
